Organism: Homo sapiens
Source: Harmonizome dataset PFOCR Pathway Figure Associations 2023
Set type: pathway

Genes (23):
- DUT (deoxyuridine triphosphatase)
- UPB1 (beta-ureidopropionase 1)
- UCK2 (uridine-cytidine kinase 2)
- DHFR (dihydrofolate reductase)
- RRM2 (ribonucleotide reductase regulatory subunit M2)
- NME2 (NME/NM23 nucleoside diphosphate kinase 2)
- MTHFR (methylenetetrahydrofolate reductase)
- FDXR (ferredoxin reductase)
- FASLG (Fas ligand)
- TYMS (thymidylate synthetase)
- DTYMK (deoxythymidylate kinase)
- TK1 (thymidine kinase 1)
- TP53 (tumor protein p53)
- RRM1 (ribonucleotide reductase catalytic subunit M1)
- FPGS (folylpolyglutamate synthase)
- UNG (uracil DNA glycosylase)
- DPYS (dihydropyrimidinase)
- NFKB1 (nuclear factor kappa B subunit 1)
- UMPS (uridine monophosphate synthetase)
- NME1 (NME/NM23 nucleoside diphosphate kinase 1)
- GGH (gamma-glutamyl hydrolase)
- UPP1 (uridine phosphorylase 1)
- DPYD (dihydropyrimidine dehydrogenase)

Set: PMC3124653__F1
Systems pharmacology assessment of the 5-fluorouracil pathway (Pathway Figure Optical Character Recognition, )
Study: PMC3124653
Link: https://pfocr.wikipathways.org/figures/PMC3124653__F1.html
